# ZNF625 (zinc finger protein 625)

Organism: Homo sapiens
Source: ChEA3 tissue library, other lower GI
Content: genes co-expressed with the factor in samples of this tissue

Co-expressed genes (300):
ZNF730, ZNF286A, ZNF736, ZNF682, ANGEL2, CACNB4, KLHL7, PFN1P2, GPRASP3, MTERF3, VCPKMT, ZNF680, CSMD1, ZNF300, PPAT, ZBED5, SPATA7, ZNF287, ZNF354C, ALG10B, NLGN1, ETAA1, SMARCAD1, ZNF678, RP11-64D22.1,
ZNF92, ZNF501, AEBP2, HDAC2, RRAGB, SLFN12, MTAP, ZNF658, TAS2R20, G2E3, ZNF180, FANCL, ZNF420, ZNF93, HLTF, SUV39H2, WDR5B, ZNF10, ZNF254, SAXO6, MRE11, ZNF441, SLC22A16, PDE6C, ZNF214,
TAS2R14, NAA16, TAF1A, ZNF569, C21orf91, RP11-526D8.11, ZNF627, SOHLH2, CCNC, PYGO1, THOC1, DIMT1, ZNF184, ARL6, KIAA1586, CDH12P2, HAUS6, FANCB, TRDMT1, CENPI, SYT15, ZNF181, MIB1, APLF, SPDYA,
ZNF709, BCLAF1, SMC6, ZFP1, OSGEPL1, TRUB1, ZNF107, AC008914.1, ZNF43, U2SURP, POLI, RBAK, PRIMPOL, MIS18BP1, RTKN2, SPATA6, ATF2, IPO11, KRABD5, MYNN, HECTD2, OR11A1, ZNF493, SMAD5, CEP85L,
HFM1, DZIP3, GGNBP1, TBPL1, ZNF17, RPS4XP5, ZNF84, EFCAB7, PUS7L, ZDHHC17, SLC39A10, NR2C1, MATR3, GNPDA2, TUBE1, FPGT, PACRGL, PIBF1, FAM120C, ZNF140, ASB4, PPM1L, TIGD7, CASD1, ZNF649,
FZD3, HSPBAP1, DCP2, CRYZP1, CNOT7, ZNF443, ZFP30, ZNF112, STX17, GPR85, ACSBG2, ZNF260, ZFP28, ZNF197, ZNF597, USP1, AACSP1, MAP4K3, FAM169A, XPO1, ZNF510, FUBP1, DNA2, LECT2, WRN,
PTAR1, FRS2, LRRC3B, GTF3C3, CH17-64J14.4, ZNF624, KIF20B, SUPT20H, GOPC, DCAF16, ZNF25, GMPS, NRG4, ZNF727, KATNAL1, DNAJB14, RP11-255H23.2, AL596220.1, EEF1AKMT2, ZNF780B, ZNF732, CUL5, TRMT5, INPP5F, RBM26,
FKTN, ZNF676, CBR4, HTRA4, HACE1, RCBTB2, TUT4, INTS13, MFAP3, TTC33, B3GALNT1, PIAS2, APPBP2, RAB11FIP2, ZFYVE16, ANKRD13C, RNF2, ZNF37BP, ZNF300P1, CCNT1, RP11-366M4.11, GABPB1, ZNF519, GRIP1, CLHC1,
TRIM33, PMS1, FAM111B, HCFC2, ATP11C, MICU3, ZNF638, KIFAP3, ADAM22, ZNF781, COMMD10, ZFP37, USP37, ZNF491, PDIK1L, CPSF6, ICE2, ZBTB44, MIOS, TM4SF18, WDR89, IFT25, OXR1, KANSL1L, POLE2,
WDR35, AC007000.10, CARF, CPN2, PABPC4L, ACVR2B, ERGIC2, POT1, ZNF14, ZPBP2, FRRS1, SLC16A9, CCDC14, TIA1, MIER1, SFPQ, ZFAND4, FANCM, ZCCHC7, SP4, EPM2AIP1, SMIM13, RP3-382I10.7, PCDHB15, ZNF812P,
MTX3, ZNF615, CAVIN4, RP11-210N13.1, FXR1, NAP1L3, ZNF721, SCRN3, CYP7B1, RFX3, TRMT11, GCFC2, BRIP1, DTL, KBTBD6, DSCC1, CTC-493P15.2, TEX30, GEN1, DCAF17, PTBP2, ZNF595, ATRX, ZMYM1, SCN2A,
CCNJ, CHML, ZNF286B, TMEM167A, ZNF248, BBS10, ZNF887P, VEZF1, ZBTB41, ZNF195, TRA2B, UGGT2, SLF1, LRRC58, RNFT1, SOCS4, ASF1A, CDC7, RGS17, AP000866.1, GYPE, NECAB1, SMARCA5, RUFY2, INSL4
